Organism: Homo sapiens
Source: Harmonizome dataset Pathway Commons Protein-Protein Interactions
Set type: interacting protein
Association: protein-protein associations from low-throughput or high-throughput protein-protein interaction data
Measurement: association by data aggregation

Genes (62):
APCS APH1A ASGR2 ATR ATRIP CAMK2D CENPS CHEK1 CSNK1E ELAVL1 FAAP24 FANCA FANCC FANCD2 FANCE FANCF FANCG FANCI FANCL FANCM FHL1 FOXG1 GAPDH HDAC1 HDAC6
HES6 HEY2 HMGB1 HMGCL HSP90AA1 HSPA4 HUS1 ID1 ID2 ID3 ID4 JAK2 LTBR NR4A1 NUDT3 PARP1 PRKCA PTK2 RAD1 RAD17 RAD9A RFC2 RFC3 RFC4 RFC5
RPA1 RPA2 RUNX2 SIRT1 SPTAN1 STAT3 TLE1 TLE2 TOPBP1 UBC UBQLN1 YWHAB

Gene set: HES1
hes family bHLH transcription factor 1. This protein belongs to the basic helix-loop-helix family of transcription factors. It is a transcriptional repressor of genes that require a bHLH protein for their transcription. The protein has a particular type of basic domain that contains a helix interrupting protein that binds to the N-box rather than the canonical E-box. [provided by RefSeq, Jul 2008] (NCBI Entrez Gene Database, 3280)
Link: http://www.ncbi.nlm.nih.gov/gene/3280
